# GOBP_EPIDERMAL_CELL_DIFFERENTIATION

Organism: Homo sapiens
Source: MSigDB 2026.2.Hs, GO biological process

epidermal cell differentiation

Members (172):
ABCA12, ACER1, ADAM9, AKR1C3, ALOX15B, ANKRD24, ANXA1, AQP3, ASAH1, BCR, BMP4, CASP14, CASP3, CDH3, CDSN, CERS3, CLIC4, CLRN2, COPS3, CSTA, CTNNB1, CYP27B1, DLL1, DLX3, DSG1,
DSP, EPHA2, ERBIN, ERCC2, ERCC3, EREG, ERRFI1, ESRP1, ETV4, EVPL, EXPH5, EXTL3, FLG, FOXC1, FOXI3, FOXN1, GATA6, GDF3, GLI1, GLI2, GRHL2, GRXCR1, HDAC1, HDAC2, HES1,
HOXA7, IFT22, IFT27, IL17A, IL20, IVL, JAG1, JAG2, KCNQ1, KDF1, KLF7, KLK5, KRT1, KRT10, KRT14, KRT15, KRT16, KRT2, KRT3, KRT36, KRT4, KRT5, KRT6A, KRT6B, KRT6C,
KRT7, KRT71, KRT72, KRT73, KRT74, KRT75, KRT76, KRT77, KRT78, KRT79, KRT80, KRT81, KRT82, KRT83, KRT84, KRT85, KRT86, KRTAP6-1, KRTAP6-2, KRTAP6-3, LIPK, LIPM, LIPN, LORICRIN, MACROH2A1,
MACROH2A2, MAFB, MAFF, MAFG, MED1, MIR125B1, MYO3B, MYO6, NCOA3, NFKBIZ, NME2, NUMA1, OPN3, OVOL1, OVOL2, OVOL3, PAFAH1B1, PDZD7, PI3, PIP5K1A, PITX2, PKP1, PLEC, PLS1, POU2F3,
PPP3CA, PRKCH, REG3A, REG3G, REST, RHBDF2, ROCK1, ROCK2, S100A7, SCEL, SFN, SFRP4, SGPP1, SHOC2, SLC39A2, SLC44A4, SLC4A7, SOD1, SPINK5, SPRR1A, SPRR1B, SPRR2B, SPRR2E, SPRR2F, SPRR2G,
SPRR3, SPRR5, SRSF6, ST14, STRC, SULT2B1, TGM1, TGM3, TMEM132E, TPRN, TRIM16, TXNIP, UGCG, USH1C, USH2A, VDR, WHRN, WNT16, WNT5A, ZBED2, ZFP36, ZFP36L1

Exact source: GO:0009913
